# MP:0004801 increased susceptibility to systemic lupus erythematosus

Organism: Mus musculus
Source: Enrichr library MGI Mammalian Phenotype 2017
Set type: genes associated with a phenotype

Genes (12):
- Coro1a (coronin, actin binding protein 1A)
- Dnase1 (deoxyribonuclease I)
- Fasl (Fas ligand)
- Fas (Fas cell surface death receptor)
- Lyn (Lyn proto-oncogene, Src family tyrosine kinase)
- Mta2 (metastasis-associated gene family, member 2)
- Mtus1 (mitochondrial tumor suppressor 1)
- Polb (polymerase (DNA directed), beta)
- Rasgrp1 (RAS guanyl releasing protein 1)
- Scarf1 (scavenger receptor class F, member 1)
- Tbc1d10c (TBC1 domain family, member 10c)
- Tnip1 (TNFAIP3 interacting protein 1)
